# regulation of rRNA stability

Organism: Sus scrofa
Source: Gene Ontology annotations
Aspect: biological process
Evidence codes: IEA electronic annotation

Any process that modulates the propensity of rRNA molecules to degradation. Includes processes that both stabilize and destabilize rRNAs.

Genes annotated directly (1):
- DDX49 (DEAD-box helicase 49): involved in, IEA

Identifier: GO:0044357
Synonyms: regulation of ribosomal RNA stability
Parent terms: is a regulation of RNA stability; is a regulation of rRNA catabolic process
